Organism: Homo sapiens
Source: Human Reference Atlas ASCT+B tables
Organ: allen brain

Gene markers (15):
TPD52L1 ETNPPL WDR49 AC012405.1 LINC01411 AC068308.1 USH1C RANBP3L CHI3L1 TNC PRDM16 LINC00499 AC008957.2 OBI1-AS1 AC097518.2

Cell type: astrocyte of the cerebral cortex, allen brain
